Organism: Rattus norvegicus
Source: Gene Ontology annotations
Aspect: molecular function
Evidence codes: ISO sequence orthology; ISS sequence or structural similarity

Genes annotated directly (1):
- Gpc3 (glypican 3): enables, ISS; ISO

GO term: peptidyl-dipeptidase inhibitor activity
Binds to and stops, prevents or reduces the activity of a peptidyl-dipeptidase. Peptidyl-dipeptidase activity catalyzes the release of C-terminal dipeptides from a polypeptide chain.
Identifier: GO:0060422
Parent terms: is a peptidase inhibitor activity
